# Pituitary gland - Corticotropes (cell type enriched in tissue)

Organism: Homo sapiens
Source: Human Protein Atlas

Genes (246):
SLC16A12, C17orf107, DGKG, OR10G3, OR10G2, KCNAB2, DMBX1, FFAR4, PRR15L, OXCT2, GLRB, CACNA2D2, BEND2, NPTX2, LRP8, KCNH6, B3GNT4, DBH, CDH7, JPH1, NSMF, DCXR, FEV, NPHP4, GABRA5,
RSPO2, POMC, AHRR, JAG2, TIGAR, RASAL1, PCOLCE2, SPATA2, RET, RHEX, ESRP2, PLCXD2, TRIM29, ROPN1, FAM110C, USP6NL, NUDT14, BEST3, TC2N, MYH7, MTCH1, FBXO31, NGB, KCNH5, MNX1,
RTN4RL2, CELSR1, TTLL6, ACE, TPO, IL6R, COL1A1, XDH, USP43, GFOD1, SNX22, NLRP5, MAMLD1, DISP3, C14orf180, HHATL, PCBP3, ABCB9, ATP2B2, BEND3, NR6A1, E2F7, CHRNA2, CRB1, LITAFD,
ASCL1, TBX19, KCNJ6, TNFRSF11A, CEL, CNR1, CRISP2, TESMIN, CEP55, PEX5L, UCK2, C2orf72, ZNF157, NRG3, SH3GLB2, PTP4A3, APMAP, FBRSL1, CHRNE, CHIA, ENTPD8, PLA2G4F, LGI3, RIPK4, NALF2,
ADGRD2, C1orf116, GALNT13, CDHR1, DGKK, BBOX1, TMEM121B, HPN, KLHL1, PAQR9, RPS6KA1, MAST2, RAB40C, MEGF11, CTSE, GPC1, B4GALNT4, EI24, C8orf74, FABP12, TUBB3, CPNE7, ALDOB, KRT84, SLCO3A1,
PHACTR3, PWWP3B, CACNG2, SLC44A4, NRN1, FASN, TNFRSF25, LIN28B, MYBPHL, GRIA4, NKPD1, ZBTB49, BCR, NRN1L, USP27X, ZFPM1, COBL, DNER, KRT8, KCTD17, AVPR1B, TIAM1, RALGAPA2, NOS1, SERTM1,
MPP2, CDH22, PKP3, SRPK3, MVK, KCNK9, PPM1L, CD8B, BCHE, SMTNL2, DEGS2, HFM1, RGPD1, MUC2, FAM3B, RIMS4, C12orf42, TOX2, LINGO2, GMNC, LYAR, CA8, LMX1A, TRAC, HCN1,
IL22RA1, PACSIN1, PTPRO, TEX261, APBA2, KCNH7, SLC39A8, UNC5A, IDI1, KRT18, SEPTIN5, MYH6, GFOD2, CHRNB2, CAMK2B, SV2B, HBQ1, KCNA6, RASEF, PLEKHG5, TMEM201, URB2, AGPAT2, PPFIA2, SHISA9,
AOC2, HSPB3, MB, FGFR3, SMYD4, ARPP21, MYCL, PEMT, GPT, GPA33, RAB3B, MCHR1, SLC25A17, CHAF1A, RASD1, SSX2IP, KCNC1, UMODL1, TMEM61, SNTG2, CBX8, NNAT, PLEKHD1, PGAP4, CUX2,
PMAIP1, ENAM, GAL, COL28A1, CRHR1, CDH20, BRF1, TLE1, RPRM, BLM, RAI2, KRABD3, SLCO5A1, STRC, INSM1, ATP6V1C2, TMEM178B, FSTL5, TSPAN17, ABCC8, PLA2G4E
